GO term: osteoblast proliferation
Species: Mus musculus
Database: Gene Ontology annotations
Description: The multiplication or reproduction of osteoblasts, resulting in the expansion of an osteoblast cell population. An osteoblast is a bone-forming cell which secretes an extracellular matrix. Hydroxyapatite crystals are then deposited into the matrix to form bone.
Identifier: GO:0033687
Parent terms: is a cell population proliferation
Aspect: biological process
Evidence codes: IDA direct assay; IEA electronic annotation; IMP mutant phenotype; ISO sequence orthology

Genes annotated directly (6):
- Ift80 (intraflagellar transport 80): acts upstream of or within, IMP (occurs in osteoblast) PMID:26996322
- Osr2 (odd-skipped related 2): involved in, IMP PMID:17547533
- Kcnq1ot1 (KCNQ1 overlapping transcript 1): involved in, IMP PMID:32060985
- Junb (jun B proto-oncogene, AP-1 transcription factor subunit): acts upstream of or within, IMP (occurs in chondrocranium) PMID:14769860
- Fignl1 (fidgetin-like 1): involved in, IMP PMID:17352653
- Mus81 (MUS81 structure-specific endonuclease subunit): involved in, IEA; ISO

Shown not to apply (1):
- Lrrc17 (leucine rich repeat containing 17): involved in, IDA PMID:19336404
